Organism: Homo sapiens
Source: Harmonizome dataset DepMap CRISPR Gene Dependency
Set type: cell line
Association: gene-cell line associations by sensitivity of cell line to gene knockdown
Measurement: relative cell proliferation

Genes (363):
GNPDA2, SENP1, GPR3, NOMO1, EPHA5, ZNF551, LRRC25, GGA1, IQCF5, SFXN4, PNPLA7, OR4S2, OR52B2, DCUN1D3, ABHD16B, PPP1R12B, IRAK3, JMJD8, RASSF1, JSRP1, CDC50B, GPR143, ZNF205, HAS3, PABPN1L,
MYADML2, DDR1, TRIOBP, ICA1, CARMIL2, MAMSTR, ZNF17, EMP3, OR1L4, CALCOCO1, MTFP1, SPTA1, OR52E2, NLRP7, LMAN1, CLEC2L, RPL10L, CCDC78, TIAM1, DUSP8, METTL21C, BPHL, OR4D10, SLC26A8, ADCY6,
TRIM36, OR2M4, SP7, OR2J2, IRX4, FIRRM, FSIP2, DNAH7, TBC1D24, STK32A, BMP6, PHYHIP, PCDHA13, CDH2, MDFIC, ANKFY1, PRRT4, MPST, OR10H3, CRYGS, SLC4A1, BRAF, TFF1, ANKMY2, DUSP4,
STX7, ZNF541, PGF, ZNF286A, OR4D11, SLC22A14, MARK1, TRIM77, TMT1A, DBN1, GIN1, ZCWPW1, PRKACA, OR1A1, GLDC, RNASEH2B, POU4F1, CPN2, SEMA3G, ZNF512B, MRC1, GEN1, TUBB2B, KRT86, MTHFD1L,
IL36G, SEMA3D, FGA, SPTBN2, TM4SF4, OR9K2, KRTAP10-2, SOX10, TRPV3, SALL3, PILRA, CYP11B2, GLIPR1L1, OR2V1, SPHKAP, ECHDC2, OR6N1, MAFA, IGF2BP2, SPECC1L, SREBF2, UNC5C, OR51L1, KCNK9, ZNF558,
KRT73, PLCD1, PSORS1C1, CRYM, TUBA3C, LY9, CALR3, ROBO2, C19orf18, ZNF683, HSPB8, CRTC3, LCT, MPP3, PEAK3, PTOV1, KRTAP9-8, LRRTM2, SPTLC2, LINGO4, USP34, PSME1, EHD3, IQCF1, F8,
DNAJA4, FRAT1, NKTR, SNX19, VPS35L, PLEKHN1, SEC24A, PRLHR, MAP2K1, ABCC4, ATAD3B, DMRTA2, SLC4A11, OR10P1, STPG1, THRSP, POSTN, CA4, TEKTIP1, B4GALNT2, TMEM212, XTBD1, C6orf62, PLA2G2A, LMCD1,
SERPINB1, RNASEH2A, TGM2, MTHFD2, PAQR7, F2RL2, OR2L3, ZBBX, GNA14, GIMAP1, TOM1L1, RHBDF2, TNP2, MAPK1, NPC2, RNASEH2C, CRTC2, FKBP11, SIGLEC6, RAVER1, ANKRD54, ASPH, SOX9, ZC3H3, BTBD16,
CEP19, MBL2, UBXN7, SENP8, DSP, VGF, PHLDA1, CYP26B1, ACOT12, C1orf141, TDRD5, IL17RC, SDF4, CPPED1, FAM234A, ITPRID1, PRR35, HDHD5, PCDHA9, ZNF213, HEXA, VPS39, EN2, ITIH6, LIME1,
PATE4, ELOA, TAB1, ANKRD34C, TGFBR3L, HES2, ZSCAN4, SLA, PTGES3, ZNF329, GSDMB, SCRT1, GREM2, LCN8, NSMCE4A, FOXL1, PLXND1, CNTFR, NEK10, KIR3DL2, SDHA, WDR45B, AK3, MEIS3, MAFF,
LRP1B, MAP1LC3B, CNKSR2, SLC34A1, ZNF93, EIF4H, UGT3A1, KRTAP4-6, ZNF713, PIEZO1, OR1E1, SMR3A, ESYT2, LUC7L2, NKX6-2, TEX46, CCL16, CACNG2, FAAH, TBC1D8B, ASIC1, CPA4, FXYD2, TEAD2, STPG2,
CRISP3, MRPS15, OR2H2, SLC13A4, TMEM71, IRF5, USP17L10, SPMAP1, BRCA1, MB, NR4A2, XCL2, OR8H3, PSD4, CENPX, AZIN1, CD83, TRAPPC12, CCDC137, ATXN7L2, CUL4B, ZNF135, SLC19A2, TRARG1, KRT78,
SEC14L4, SORT1, KDM4B, ZSCAN22, DTX3L, SH3GL3, CCDC6, LIPH, ZEB2, PHF24, SLC22A15, WDR20, PVRIG, ARHGAP11A, SLX4, OR1J4, KCNK10, TMEM41B, SPATA24, CYB5B, IFNLR1, FASN, SIL1, P2RY14, RTP5,
KRT37, OR1C1, SLIRP, UGT1A4, OR4C3, OR2M5, EDAR, ALX3, TAMALIN, BCL9, HEATR3, THUMPD3, CSNK2A1, APBB1, TNN, SYNCRIP, SLIT3, PCDHAC2, PRPSAP1, BCL2A1, PRAMEF2, SHMT2, KLHL22, GOLT1B, SORBS1,
ATF5, VWC2L, HSD17B12, FBXO48, ZNF77, OR2A2, MAPK8, SPACDR, FBXO44, SLC39A10, INIP, C16orf90, UFC1

Gene set: MM386
Melanoma cell line (Cancer Dependency Map)
Link: https://depmap.org/portal/cell_line/ACH-001568
